Compound: PD004239
Species: Homo sapiens
Database: Probes & Drugs

Targets (13):
- CA5A (carbonic anhydrase 5A): biochemical pActivity 5.96
- CA1 (carbonic anhydrase 1): biochemical pActivity 8.12
- CA5B (carbonic anhydrase 5B): biochemical pActivity 5.96
- CA2 (carbonic anhydrase 2): biochemical pActivity 8.14
- CA14 (carbonic anhydrase 14): biochemical pActivity 7.32
- CA12 (carbonic anhydrase 12): biochemical pActivity 6.96
- CA7 (carbonic anhydrase 7): biochemical pActivity 7.05
- CA6 (carbonic anhydrase 6): biochemical pActivity 5.58
- CA9 (carbonic anhydrase 9): biochemical pActivity 6.99
- NCE103: biochemical pActivity 7.07
- CA15: biochemical pActivity 7.18
- CA4 (carbonic anhydrase 4): biochemical pActivity 5.05
- CA13 (carbonic anhydrase 13): biochemical pActivity 5.58
